Organism: Mus musculus
Source: miEAA, miRPathDB WikiPathways mature

microRNAs (12):
- mmu-miR-106b-5p
- mmu-miR-125a-5p
- mmu-miR-135a-2-3p
- mmu-miR-145a-5p
- mmu-miR-155-5p
- mmu-miR-181c-3p
- mmu-miR-23a-3p
- mmu-miR-27a-3p
- mmu-miR-27a-5p
- mmu-miR-29a-5p
- mmu-miR-344-3p
- mmu-miR-34a-3p

microRNA set: IL-7 Signaling Pathway
